# phosphate ion homeostasis (GO:0055062)

Organism: Rattus norvegicus
Source: miEAA, GO Annotations indirect mature

microRNAs (2):
rno-miR-327, rno-miR-7a-5p
